Gene set: PMC8522100-12967 2021 3108 MOESM1 ESM.docx-0-AKT3 AKT3
Species: Homo sapiens
Database: Enrichr library Rummagene kinases
Study: PMC8522100
Set type: gene sets mined from supplementary tables of open-access papers
Resource: https://rummagene.com/

Genes (28):
AMER1 ATR BCL2 BTK CDC73 CDKN2C CTNNB1 EME2 ERBB3 FBXW7 FLT3 GNAQ IDH1 JAK2 MAP2K1 MEN1 MS4A1 NBN NRAS PDGFRA PMS2 RAD50 RHEB SDHAF2 SMARCA4
SUFU TOP2A XRCC3
